GO term: myoblast development
Species: Macaca mulatta
Database: Gene Ontology annotations
Description: The process whose specific outcome is the progression of the myoblast over time, from its formation to the mature structure. A myoblast is a mononucleate cell type that, by fusion with other myoblasts, gives rise to the myotubes that eventually develop into skeletal muscle fibers.
Identifier: GO:0048627
Parent terms: is a cell development; part of myoblast differentiation
Aspect: biological process
Evidence codes: IEA electronic annotation

Genes annotated directly (1):
- MEGF10 (multiple EGF like domains 10): involved in, IEA
